# AA Amyloidosis

Organism: Homo sapiens
Source: DISEASES (Jensen lab), knowledge channel; confidence from 1 to 5

Genes annotated directly: confidence 4, AmyCo (6):
APCS, APOE, HSPG2, MFGE8, SAA1, SAA2

Identifier: AmyCo:29
